Organism: Homo sapiens
Source: Enrichr library BioPlex 2017
Set type: proteins that physically interact with the named protein or belong to its complex
Resource: http://bioplex.hms.harvard.edu/

Genes (26):
NRG1, SLC1A5, CAV3, COMMD6, TNF, IL13RA2, SLC2A12, SPCS2, CD3E, NR2F2, TOR1AIP2, SPACA1, IL9R, TMEM128, TM2D2, DDX39A, MTFP1, TXNDC12, OAF, BTNL8, SPCS1, NPTX1, LRRC8B, FSTL1, TSPAN17,
MTNAP1

Gene set: TM2D3
